Organism: Homo sapiens
Source: Enrichr library Disease Signatures from GEO down 2014
Set type: genes differentially expressed in disease samples or models against controls
Resource: http://www.ncbi.nlm.nih.gov/geo/

Genes (300):
UBA52, MT-ND2, RPL41, RPS29, YIF1B, LOC441178, ANKS6, MAP3K6, C6orf47, CCDC85C, SLC44A2, ZNF524, LINC00051, P2RX3, RAB40C, DTX2, RPS4X, SV2C, ZDHHC9, INKA1, GBX2, RPL3, MRRF, ZNF416, RPL4,
STARD10, VWA5B1, NEUROG2, CAMK2A, ZC3H18, GABRR2, CFAP100, AMHR2, RPS5, TOP1MT, NGB, BICDL2, SLC8A2, PITHD1, CUL9, FBL, FBP2, RPS9, RPL27, ICOSLG, TPT1, HSPA1B, RPS3A, PLEKHM1, CIMAP1A,
TRIM8, TMEM216, NUP85, EFNA4, CPA2, SMCP, RPL32, USP19, PEF1, LOC100506585, COX4I1, GFOD1, SACK1F, EEF1A1, ACTN2, LOC100130353, MEX3D, MT-CO2, SRC, NR2C2AP, CDCA4, HIF1AN, ITPR3, DHRS7B, BTBD6,
CYP2A7P1, SPINK1, DPH5, DOCK6, LRRC45, DVL1, ADCY9, DSCC1, RASGRP4, TRIM42, ITGA2B, RPL9, VPS37C, RFWD3, GTF2IRD1, LOC100129603, CCNQ, DRD5, SPRYD7, RCL1, TMEM80, ZNF316, GINS2, PTPN5, RPL13A,
NXF1, MT-CO1, MESP1, RABEP2, CLDN17, SMG6, PRKD2, RPS18, LY6E-DT, RPS16, LOC100128185, RGL2, LOC283140, SLC4A9, DNTT, CXXC1, RTN3, BOK, RPS12, UBAC1, PPP3CA-DT, GJA8, RPS20, PNPLA4, WWTR1-AS1,
CDCP1, ADAT3, CPSF7, PPDPF, ACAD9, SLC22A23, NOA1, RPL7AP9, RPLP0, RPSA, COMTD1, MAST1, TLCD3A, PYY, RB1-DT, ADAMTS18, NLRP12, RPS28, HRAS, WDR87, PLCD1, LOC283194, POLE, EIF1, PDYN,
LINC00334, DMWD, GLUD1, ARHGDIG, ARHGEF15, OBP2A, ARHGAP36, PLD2, FAU, SLC66A2, ITPRIP, FOXJ2, ICA1, RAD9A, TMEM50B, LIMS2, TMEM59L, GLS2, FRS3, THAP11, EXOSC7, TOR2A, TCTN3, MAST2, HDAC11,
ALG14, AHDC1, NOP53, PHGR1, LOC100132077, CRYBB3, TMEM41A, HECW1, TEAD3, PLIN2, RETREG3, RPS11, AP1G2, LINC02145, MCU, MKNK2, FOXK2, RNF214, GPR52, S100A10, HAUS7, INO80C, PPP5D1P, LIMK2, REEP4,
FAM167A, BAIAP2, PCGEM1, SLC43A1, TNK1, GFAP, RPL10A, VSIG2, FLJ22184, RPL11, PLG, RPP40, KRT83, RPL13, VCF2, CLTRN, PTPRN, FCHO1, AMN, CAPN11, RPL36, DDR1, RPL12, BUD13, RPL7A,
IL34, CRYBB1, CNR2, RTL10, CTDSPL, ZNF574, CCNY, LOC286178, DRC3, PITPNM3, STX8, ZFYVE21, ATP5PD, GAL3ST3, NKX2-1-AS1, STIM1, LOC100128751, MIGA2, INTS15, RPS13, CHLSN, RPS6, CELF4, LOC100128653, ZNF385A,
RPL30, RPL23A, HEXD, AKAP3, DNMBP, PHYHD1, RPL18, RPL39, JDP2, MMS19, B4GALNT3, RSAD1, LOC100505555, CHRNB2, SNX33, RPS10, PACS2, FANCE, PLXNA2, SRL, LOC283070, ZDHHC3, HS6ST1, RNF187, KRTAP7-1,
CDH4, ERG28, PABPC4L, LIN37, RPL19, BCR, HAUS4, RPL35P8, LOC283112, CCDC163, MTNR1A, ZCCHC13, ZMYND19, RBFOX3, MIPEP, TMEM18, TNNI1, RPL10L, BLCAP, LOC147004, PGAP2, SLC49A3, TRIM26, PER1, RGMB

Gene list: In situ melanoma of skin GSE4587
Study: GSE4587
